Organism: Homo sapiens
Source: DSigDB
Evidence: ChEMBL activity

Targets (6):
- AURKB (aurora kinase B)
- AXL (AXL receptor tyrosine kinase)
- MET (MET proto-oncogene, receptor tyrosine kinase)
- MST1R (macrophage stimulating 1 receptor)
- NTRK1 (neurotrophic receptor tyrosine kinase 1)
- NTRK2 (neurotrophic receptor tyrosine kinase 2)

Compound: BMS-754807
